Depressed cheekbone
Homo sapiens, Enrichr library DisGeNET

Set type: genes associated with a disease
Resource: https://www.disgenet.org

Genes (24):
- NECTIN1 (nectin cell adhesion molecule 1)
- TWIST2 (twist family bHLH transcription factor 2)
- KRAS (KRas proto-oncogene, GTPase)
- SLC16A2 (solute carrier family 16 member 2)
- CLIP2 (CAP-Gly domain containing linker protein 2)
- POLR1C (RNA polymerase I and III subunit C)
- MAP2K1 (mitogen-activated protein kinase kinase 1)
- BAZ1B (bromodomain adjacent to zinc finger domain 1B)
- BLM (BLM RecQ like helicase)
- SF3B4 (splicing factor 3b subunit 4)
- ELN (elastin)
- LIMK1 (LIM domain kinase 1)
- TCOF1 (treacle ribosome biogenesis factor 1)
- POLR1D (RNA polymerase I and III subunit D)
- VPS13B (vacuolar protein sorting 13 homolog B)
- GTF2IRD1 (GTF2I repeat domain containing 1)
- BRAF (B-Raf proto-oncogene, serine/threonine kinase)
- TBL2 (transducin beta like 2)
- COL11A1 (collagen type XI alpha 1 chain)
- FGFR2 (fibroblast growth factor receptor 2)
- MAP2K2 (mitogen-activated protein kinase kinase 2)
- RUNX2 (RUNX family transcription factor 2)
- GTF2I (general transcription factor IIi)
- RFC2 (replication factor C subunit 2)
